Cerebral cortical atrophy
Homo sapiens, Human Phenotype Ontology gene annotations

Atrophy of the cortex of the cerebrum.

Identifier: HP:0002120
Synonyms: Cerebral cortex atrophy; Cortical atrophy; Decrease in size of the outer layer of the brain due to loss of brain cells
Parent terms: is a Cerebral atrophy; is a Abnormal cerebral cortex morphology
Child terms with annotated genes: Frontal cortical atrophy (13); Temporal cortical atrophy (28); Parietal cortical atrophy (9); Occipital cortical atrophy (5); Cerebral cortical hemiatrophy (6)

Genes with this phenotype in their diseases (320):
- AARS1: Trichothiodystrophy (ORPHA:33364, occasional)
- ABCA7 (ATP binding cassette subfamily A member 7): Alzheimer disease 9 (OMIM:608907)
- ACD: Hoyeraal-Hreidarsson syndrome (ORPHA:3322, frequent)
- ACO2: infantile cerebellar-retinal degeneration (OMIM:614559, 6/8)
- ACTB: Baraitser-Winter cerebrofrontofacial syndrome (ORPHA:2995, frequent)
- ACTG1: Baraitser-Winter cerebrofrontofacial syndrome (ORPHA:2995, frequent)
- ACY1: aminoacylase 1 deficiency (OMIM:609924, 1/1)
- ADA2: Sneddon syndrome (ORPHA:820, very frequent)
- AFG2A: Microcephaly-intellectual disability-sensorineural hearing loss-epilepsy-abnormal muscle tone syndrome (ORPHA:457351, occasional)
- AGTPBP1: Pontocerebellar hypoplasia type 1 (ORPHA:2254, occasional)
- ALDH18A1: autosomal recessive complex spastic paraplegia type 9B (OMIM:616586, 1/6); Autosomal recessive spastic paraplegia type 9B (ORPHA:447760, occasional)
- ALG8: ALG8-CDG (ORPHA:79325, occasional)
- ALS2: juvenile primary lateral sclerosis (OMIM:606353)
- AMPD2 (adenosine monophosphate deaminase 2): pontocerebellar hypoplasia type 9 (OMIM:615809)
- AP1S2: X-linked intellectual disability-Dandy-Walker malformation-basal ganglia disease-seizures syndrome (ORPHA:1568, very frequent)
- AP4B1: Severe intellectual disability and progressive spastic paraplegia (ORPHA:280763, frequent)
- AP4E1: hereditary spastic paraplegia 51 (OMIM:613744); Severe intellectual disability and progressive spastic paraplegia (ORPHA:280763, frequent)
- AP4M1: Severe intellectual disability and progressive spastic paraplegia (ORPHA:280763, frequent)
- AP4S1: Severe intellectual disability and progressive spastic paraplegia (ORPHA:280763, frequent)
- APOE: Alzheimer disease 3 (OMIM:607822)
- APP: Early-onset autosomal dominant Alzheimer disease (ORPHA:1020, very frequent)
- ARX: Corpus callosum agenesis-abnormal genitalia syndrome (ORPHA:2508, occasional)
- ATP13A2: Autosomal recessive spastic paraplegia type 78 (ORPHA:513436, very frequent); Kufor-Rakeb syndrome (ORPHA:306674, frequent); autosomal recessive spastic paraplegia type 78 (OMIM:617225, 3/5)
- ATP5F1A: Isolated ATP synthase deficiency (ORPHA:254913, occasional)
- ATP5F1D: Isolated ATP synthase deficiency (ORPHA:254913, occasional)
- ATP5F1E (ATP synthase F1 subunit epsilon): Isolated ATP synthase deficiency (ORPHA:254913, occasional)
- ATP5MK: Isolated ATP synthase deficiency (ORPHA:254913, occasional)
- ATP5PO: Isolated ATP synthase deficiency (ORPHA:254913, occasional)
- ATP8A2: cerebellar ataxia, impaired intellectual development, and dysequilibrium syndrome 4 (OMIM:615268, 4/4)
- ATPAF2: Isolated ATP synthase deficiency (ORPHA:254913, occasional)
- ATRX: X-linked alpha-thalassemia-intellectual disability syndrome (ORPHA:847, occasional)
- ATXN2: Spinocerebellar ataxia type 2 (ORPHA:98756, occasional)
- B3GLCT: Peters plus syndrome (ORPHA:709, occasional)
- B4GALNT1: hereditary spastic paraplegia 26 (OMIM:609195, 2/10); Autosomal recessive spastic paraplegia type 26 (ORPHA:101006, frequent)
- BAZ1B: Williams syndrome (ORPHA:904, occasional)
- BCAP31: Severe motor and intellectual disabilities-sensorineural deafness-dystonia syndrome (ORPHA:369939, occasional)
- BICD2 (BICD cargo adaptor 2): spinal muscular atrophy, lower extremity-predominant, 2b, prenatal onset, autosomal dominant (OMIM:618291)
- BMP4: microphthalmia with brain and digit anomalies (OMIM:607932)
- BRAF (B-Raf proto-oncogene, serine/threonine kinase): cardiofaciocutaneous syndrome 1 (OMIM:115150, 1/1); Cardiofaciocutaneous syndrome (ORPHA:1340, occasional)
- BRD4: Cornelia de Lange syndrome (ORPHA:199, occasional)
- BUB1: microcephaly 30, primary, autosomal recessive (OMIM:620183, 1/1)
- BUD23: Williams syndrome (ORPHA:904, occasional)
- CACNA1A: spinocerebellar ataxia type 6 (OMIM:183086, 1/5)
- CACNA1E: developmental and epileptic encephalopathy, 69 (OMIM:618285)
- CAMTA1: Non-progressive cerebellar ataxia with intellectual disability (ORPHA:314647, very rare); cerebellar dysfunction with variable cognitive and behavioral abnormalities (OMIM:614756)
- CARS1: Trichothiodystrophy (ORPHA:33364, occasional)
- CARS2: combined oxidative phosphorylation defect type 27 (OMIM:616672, 1/1)
- CASK: X-linked intellectual disability, Najm type (ORPHA:163937, frequent)
- CASZ1: 1p36 deletion syndrome (ORPHA:1606, very frequent)
- CDC42: Takenouchi-Kosaki syndrome (OMIM:616737)
- CHASERR: neurodevelopmental disorder with dysmorphic facies, absent speech and ambulation, and brain abnormalities (OMIM:621012, 3/3)
- CHCHD10: frontotemporal dementia and/or amyotrophic lateral sclerosis 2 (OMIM:615911, 1/6)
- CHMP2B (charged multivesicular body protein 2B): frontotemporal dementia and/or amyotrophic lateral sclerosis 7 (OMIM:600795)
- CISD2 (CDGSH iron sulfur domain 2): Wolfram syndrome (ORPHA:3463, occasional)
- CIZ1: Adult-onset cervical dystonia, DYT23 type (ORPHA:420492, very rare)
- CLCN4: intellectual disability, X-linked 49 (OMIM:300114, very rare); CLCN4-related X-linked intellectual disability syndrome (ORPHA:485350, frequent)
- CLIP2: Williams syndrome (ORPHA:904, occasional)
- CLN5: neuronal ceroid lipofuscinosis 5 (OMIM:256731, 2/2)
- CLP1: pontocerebellar hypoplasia type 10 (OMIM:615803)
- CNKSR2: intellectual developmental disorder, X-linked, syndromic, Houge type (OMIM:301008, 1/6)
- COL4A2: autosomal recessive brain small vessel disease 2B (OMIM:621414, 1/1)
- CTDP1: Congenital cataracts-facial dysmorphism-neuropathy syndrome (ORPHA:48431, frequent)
- CTSF: neuronal ceroid lipofuscinosis 13 (OMIM:615362, 2/4)
- CWC27: metaphyseal chondrodysplasia-retinitis pigmentosa syndrome (OMIM:250410, 1/10); Brachydactyly-short stature-retinitis pigmentosa syndrome (ORPHA:166035, occasional)
- DBR1: Trichothiodystrophy (ORPHA:33364, occasional)
- DDB2: Xeroderma pigmentosum (ORPHA:910, occasional)
- DGUOK (deoxyguanosine kinase): autosomal recessive progressive external ophthalmoplegia with mitochondrial DNA deletions 4 (OMIM:617070, 1/2)
- DKC1 (dyskerin pseudouridine synthase 1): Hoyeraal-Hreidarsson syndrome (ORPHA:3322, frequent)
- DNAJC13 (DnaJ heat shock protein family (Hsp40) member C13): Hereditary late-onset Parkinson disease (ORPHA:411602, occasional)
- DNAJC30: Williams syndrome (ORPHA:904, occasional)
- DNM1L: encephalopathy, lethal, due to defective mitochondrial peroxisomal fission 1 (OMIM:614388, 1/1)
- DPAGT1: DPAGT1-CDG (ORPHA:86309, occasional)
- DYRK1A: Intellectual disability syndrome due to a DYRK1A point mutation (ORPHA:464311, frequent); DYRK1A-related intellectual disability syndrome due to 21q22.13q22.2 microdeletion (ORPHA:268261, occasional); DYRK1A-related intellectual disability syndrome (OMIM:614104, 3/6)
- EHMT1: Kleefstra syndrome due to 9q34 microdeletion (ORPHA:96147, occasional)
- EIF2B4: leukoencephalopathy with vanishing white matter 4 (OMIM:620314, 2/2)
- EIF4G1: Hereditary late-onset Parkinson disease (ORPHA:411602, occasional)
- EIF4H: Williams syndrome (ORPHA:904, occasional)
- ELN: Williams syndrome (ORPHA:904, occasional)
- ELOVL4: spinocerebellar ataxia type 34 (OMIM:133190, 4/9)
- EMX2: schizencephaly (OMIM:269160)
- EPG5: Vici syndrome (ORPHA:1493, occasional)
- ERCC1: COFS syndrome (ORPHA:1466, very frequent)
- ERCC2: Trichothiodystrophy (ORPHA:33364, occasional); Xeroderma pigmentosum (ORPHA:910, occasional); COFS syndrome (ORPHA:1466, very frequent)
- ERCC3: Trichothiodystrophy (ORPHA:33364, occasional); Xeroderma pigmentosum (ORPHA:910, occasional)
- ERCC4: Xeroderma pigmentosum (ORPHA:910, occasional)
- ERCC5: Xeroderma pigmentosum (ORPHA:910, occasional); COFS syndrome (ORPHA:1466, very frequent)
- ERCC6: COFS syndrome (ORPHA:1466, very frequent)
- EXOC7: neurodevelopmental disorder with seizures and brain atrophy (OMIM:619072)
- EXOSC2: retinitis pigmentosa-hearing loss-premature aging-short stature-facial dysmorphism syndrome (OMIM:617763, 2/3)
- EXOSC3: Pontocerebellar hypoplasia type 1 (ORPHA:2254, occasional)
- EXOSC5: cerebellar ataxia, brain abnormalities, and cardiac conduction defects (OMIM:619576, 3/3)
- EXOSC8: Pontocerebellar hypoplasia type 1 (ORPHA:2254, occasional); pontocerebellar hypoplasia, type 1C (OMIM:616081, 3/8)
- EXOSC9: pontocerebellar hypoplasia, type 1D (OMIM:618065, 1/3); Pontocerebellar hypoplasia type 1 (ORPHA:2254, occasional)
- FA2H: Autosomal recessive spastic paraplegia type 35 (ORPHA:171629, occasional)
- FARS2: combined oxidative phosphorylation defect type 14 (OMIM:614946, 1/1)
- FBLN1 (fibulin 1): FBLN1-related developmental delay-central nervous system anomaly-syndactyly syndrome (ORPHA:404451, frequent)
- FDXR: multiple mitochondrial dysfunctions syndrome 9B (OMIM:620887, 6/6)
- FGFR1: Encephalocraniocutaneous lipomatosis (ORPHA:2396, frequent)
- FKBP6: Williams syndrome (ORPHA:904, occasional)
- FKRP: Congenital muscular dystrophy with intellectual disability (ORPHA:370968, frequent)
- FMR1: Fragile X-associated tremor/ataxia syndrome (ORPHA:93256, very frequent); Fragile X syndrome (ORPHA:908, occasional)
- FRMPD4: intellectual developmental disorder, X-linked 104 (OMIM:300983, 2/10)
- GABRA5: developmental and epileptic encephalopathy, 79 (OMIM:618559, 1/2)
- GABRD: 1p36 deletion syndrome (ORPHA:1606, very frequent)
- GBA1: Hereditary late-onset Parkinson disease (ORPHA:411602, occasional)
- GBA2: Autosomal recessive spastic paraplegia type 46 (ORPHA:320391, frequent)
- GDAP2: spinocerebellar ataxia, autosomal recessive 27 (OMIM:618369, 1/2)
- GET4: congenital disorder of glycosylation, type IIy (OMIM:620200, 1/1)
- GIGYF2: Hereditary late-onset Parkinson disease (ORPHA:411602, occasional)
- GLYCTK: D-glyceric aciduria (OMIM:220120, 1/3)
- GMPPB: Congenital muscular dystrophy with intellectual disability (ORPHA:370968, frequent)
- GNAQ: Sturge-Weber syndrome (ORPHA:3205, occasional); Sturge-Weber syndrome (OMIM:185300)
- GNPTAB: mucolipidosis type II (OMIM:252500, 1/7)
- GOLGA2 (golgin A2): developmental delay with hypotonia, myopathy, and brain abnormalities (OMIM:620240, 1/1)
- GPKOW (G-patch domain and KOW motifs): Lethal intrauterine growth restriction-cortical malformation-congenital contractures syndrome (ORPHA:2570, occasional)
- GRIA4: neurodevelopmental disorder with or without seizures and gait abnormalities (OMIM:617864, 1/5)
- GRIN1: neurodevelopmental disorder with or without hyperkinetic movements and seizures, autosomal recessive (OMIM:617820, 1/2)
- GRN: GRN-related frontotemporal lobar degeneration with Tdp43 inclusions (OMIM:607485)
- GTF2E2: Trichothiodystrophy (ORPHA:33364, occasional)
- GTF2H5: Trichothiodystrophy (ORPHA:33364, occasional)
- GTF2I: Williams syndrome (ORPHA:904, occasional)
- GTF2IRD1: Williams syndrome (ORPHA:904, occasional)
- GTF2IRD2: Williams syndrome (ORPHA:904, occasional)
- GUF1: developmental and epileptic encephalopathy, 40 (OMIM:617065, 1/2)
- H3-3A: Bryant-Li-Bhoj neurodevelopmental syndrome 1 (OMIM:619720, 5/28)
- HDAC8: Cornelia de Lange syndrome (ORPHA:199, occasional)
- HERC1: macrocephaly, dysmorphic facies, and psychomotor retardation (OMIM:617011, 1/2); Megalencephaly-severe kyphoscoliosis-overgrowth syndrome (ORPHA:457359, occasional)
- HEXB: Sandhoff disease, infantile form (ORPHA:309155, frequent)
- HIC1: Miller-Dieker syndrome (ORPHA:531, very frequent)
- HNF1B: renal cysts and diabetes syndrome (OMIM:137920)
- HRAS: Costello syndrome (ORPHA:3071, frequent)
- HSD17B10: HSD10 mitochondrial disease (OMIM:300438)
- HSPG2 (heparan sulfate proteoglycan 2): 1p36 deletion syndrome (ORPHA:1606, very frequent)
- IARS2: cataract-growth hormone deficiency-sensory neuropathy-sensorineural hearing loss-skeletal dysplasia syndrome (OMIM:616007)
- IKBKG: Incontinentia pigmenti (ORPHA:464, occasional)
- JKAMP: neurodevelopmental disorder with seizures and impaired intellectual and language development (OMIM:621533, 4/7)
- JPH3: Huntington disease-like 2 (ORPHA:98934, occasional); Huntington disease-like 2 (OMIM:606438, 1/1)
- KCNAB2: 1p36 deletion syndrome (ORPHA:1606, very frequent)
- KCNT1: developmental and epileptic encephalopathy, 14 (OMIM:614959, 3/8)
- KDM6A: Kabuki syndrome (ORPHA:2322, frequent)
- KDM6B: neurodevelopmental disorder with coarse facies and mild distal skeletal abnormalities (OMIM:618505, 1/1)
- KMT2D: Kabuki syndrome (ORPHA:2322, frequent)
- KRAS: cardiofaciocutaneous syndrome 1 (OMIM:115150, 1/1); Encephalocraniocutaneous lipomatosis (ORPHA:2396, frequent); Cardiofaciocutaneous syndrome (ORPHA:1340, occasional)
- LARGE1: Congenital muscular dystrophy with intellectual disability (ORPHA:370968, frequent)
- LIMK1: Williams syndrome (ORPHA:904, occasional)
- LIPT2: encephalopathy, neonatal severe, with lactic acidosis and brain abnormalities (OMIM:617668, 1/3)
- LRRK2: Hereditary late-onset Parkinson disease (ORPHA:411602, occasional)
- LUZP1 (leucine zipper protein 1): 1p36 deletion syndrome (ORPHA:1606, very frequent)
- MAF: Aymé-Gripp syndrome (ORPHA:1272, frequent)
- MAN2B1: Alpha-mannosidosis, infantile form (ORPHA:309282, occasional); Alpha-mannosidosis, adult form (ORPHA:309288, occasional); alpha-mannosidosis (OMIM:248500, 8/13)
- MAP2K1: cardiofaciocutaneous syndrome 1 (OMIM:115150, 1/1); Cardiofaciocutaneous syndrome (ORPHA:1340, occasional)
- MAP2K2: cardiofaciocutaneous syndrome 1 (OMIM:115150, 1/1); Cardiofaciocutaneous syndrome (ORPHA:1340, occasional)
- MARS2: spastic ataxia 3 (OMIM:611390, 10/23); Autosomal recessive spastic ataxia with leukoencephalopathy (ORPHA:314603, frequent)
- MAU2: Cornelia de Lange syndrome (ORPHA:199, occasional)
- MBTPS2: Ichthyosis follicularis-alopecia-photophobia syndrome (ORPHA:2273, occasional)
- MDH2: developmental and epileptic encephalopathy, 51 (OMIM:617339, 2/3)
- MECP2: Rett syndrome (OMIM:312750)
- MED11: neurodegeneration with developmental delay, early respiratory failure, myoclonic seizures, and brain abnormalities (OMIM:620327, 1/7)
- METTL27: Williams syndrome (ORPHA:904, occasional)
- MINPP1: pontocerebellar hypoplasia, type 16 (OMIM:619527, 7/8)
- MMACHC: methylmalonic aciduria and homocystinuria type cblC (OMIM:277400)
- MMADHC: methylmalonic aciduria and homocystinuria type cblD (OMIM:277410)
- MMP23B: 1p36 deletion syndrome (ORPHA:1606, very frequent)
- MPLKIP (M-phase specific PLK1 interacting protein): Trichothiodystrophy (ORPHA:33364, occasional); trichothiodystrophy 4, nonphotosensitive (OMIM:234050, occasional)
- MT-ATP6: Isolated ATP synthase deficiency (ORPHA:254913, occasional); NARP syndrome (ORPHA:644, frequent)
- MT-ATP8: Isolated ATP synthase deficiency (ORPHA:254913, occasional)
- MT-CO1: MELAS (ORPHA:550, occasional)
- MT-CO2: MELAS (ORPHA:550, occasional)
- MT-CO3: MELAS (ORPHA:550, occasional)
- MT-ND1: MELAS (ORPHA:550, occasional)
- MT-ND4: MELAS (ORPHA:550, occasional)
- MT-ND5: MELAS (ORPHA:550, occasional)
- MT-ND6: MELAS (ORPHA:550, occasional)
- MT-TF (mitochondrially encoded tRNA phenylalanine): MELAS (ORPHA:550, occasional)
- MT-TH: MELAS (ORPHA:550, occasional)
- MT-TL1 (mitochondrially encoded tRNA leucine 1 (UUA/G)): MELAS (ORPHA:550, occasional)
- MT-TQ: MELAS (ORPHA:550, occasional)
- MT-TS1: MELAS (ORPHA:550, occasional)
- MT-TS2: MELAS (ORPHA:550, occasional)
- MT-TW: MELAS (ORPHA:550, occasional)
- MTRR: methylcobalamin deficiency type cblE (OMIM:236270, 1/2)
- MUC1: tubulointerstitial kidney disease, autosomal dominant, 2 (OMIM:174000)
- MVK: Mevalonic aciduria (ORPHA:29, very frequent)
- MYO5A: Neuroectodermal melanolysosomal disease (ORPHA:33445, occasional)
- NCF1: Williams syndrome (ORPHA:904, occasional)
- NDE1 (nudE neurodevelopment protein 1): Hydranencephaly (ORPHA:2177, very frequent)
- NDP: Norrie disease (ORPHA:649, occasional)
- NDUFA8: mitochondrial complex I deficiency, nuclear type 37 (OMIM:619272, 1/2)
- NEXMIF: X-linked intellectual disability, Cantagrel type (ORPHA:85277, very frequent)
- NIPBL: Cornelia de Lange syndrome 1 (OMIM:122470, 1/11); Cornelia de Lange syndrome (ORPHA:199, occasional)
- NOVA2: neurodevelopmental disorder with or without autistic features and/or structural brain abnormalities (OMIM:618859, 1/6)
- NUP133: Galloway-Mowat syndrome 8 (OMIM:618349, 1/1)
- NUS1: congenital disorder of glycosylation, type Iaa (OMIM:617082, 1/1)
- OCLN: Pseudo-TORCH syndrome type 1 (ORPHA:1229, frequent)
- OTUD6B: Early-onset seizures-distal limb anomalies-facial dysmorphism-global developmental delay syndrome (ORPHA:505237, occasional)
- PAFAH1B1: Miller-Dieker syndrome (ORPHA:531, very frequent)
- PANK2: pantothenate kinase-associated neurodegeneration (OMIM:234200, 1/1)
- PARN: Hoyeraal-Hreidarsson syndrome (ORPHA:3322, frequent)
- PARS2: developmental and epileptic encephalopathy, 75 (OMIM:618437)
- PCDHGC4: neurodevelopmental disorder with poor growth and skeletal anomalies (OMIM:619880, 3/19)
- PDPN: 1p36 deletion syndrome (ORPHA:1606, very frequent)
- PEX1: peroxisome biogenesis disorder 1A (Zellweger) (OMIM:214100, 1/1)
- PEX7: rhizomelic chondrodysplasia punctata type 1 (OMIM:215100)
- PGAP1: Autosomal recessive spastic paraplegia type 67 (ORPHA:401820, frequent)
- PHACTR1: developmental and epileptic encephalopathy, 70 (OMIM:618298, 1/2)
- PIGA: multiple congenital anomalies-hypotonia-seizures syndrome 2 (OMIM:300868, 2/2)
- PIGL: CHIME syndrome (ORPHA:3474, occasional)
- PIGN: Fryns syndrome (ORPHA:2059, frequent)
- PIGS: glycosylphosphatidylinositol biosynthesis defect 18 (OMIM:618143, 2/4)
- PIGV: hyperphosphatasia with impaired intellectual development syndrome 1 (OMIM:239300)
- PLAA: neurodevelopmental disorder with progressive microcephaly, spasticity, and brain anomalies (OMIM:617527, 14/17)
- PLK4: Autosomal recessive chorioretinopathy-microcephaly syndrome (ORPHA:2518, frequent)
- POGZ: White-Sutton syndrome (ORPHA:468678, very rare)
- POLG2 (DNA polymerase gamma 2, accessory subunit): mitochondrial dna depletion syndrome 16B (neuroophthalmic type) (OMIM:619425, 1/1)
- POLR3A: Tremor-ataxia-central hypomyelination syndrome (ORPHA:447896, occasional); leukodystrophy, hypomyelinating, 7, with or without oligodontia and/or hypogonadotropic hypogonadism (OMIM:607694)
- POLR3B: leukodystrophy, hypomyelinating, 7, with or without oligodontia and/or hypogonadotropic hypogonadism (OMIM:607694)
- POMT1: Congenital muscular dystrophy with intellectual disability (ORPHA:370968, frequent)
- POMT2 (protein O-mannosyltransferase 2): Congenital muscular dystrophy with intellectual disability (ORPHA:370968, frequent); muscular dystrophy-dystroglycanopathy (congenital with impaired intellectual development), type B, 2 (OMIM:613156, 4/4)
- POU4F1: Non-progressive cerebellar ataxia with intellectual disability (ORPHA:314647, very rare)
- PPFIBP1: neurodevelopmental disorder with seizures, microcephaly, and brain abnormalities (OMIM:620024, 3/14)
- PPP2R2B (protein phosphatase 2 regulatory subunit Bbeta): spinocerebellar ataxia type 12 (OMIM:604326)
- PRDM16 (PR/SET domain 16): 1p36 deletion syndrome (ORPHA:1606, very frequent)
- PRDX1: methylmalonic aciduria and homocystinuria type cblC (OMIM:277400)
- PRKCZ: 1p36 deletion syndrome (ORPHA:1606, very frequent)
- PRNP: Huntington disease-like 1 (ORPHA:157941, occasional)
- PRUNE1: neurodevelopmental disorder with microcephaly, hypotonia, and variable brain anomalies (OMIM:617481, 5/13)
- PSEN1: Alzheimer disease 3 (OMIM:607822); Early-onset autosomal dominant Alzheimer disease (ORPHA:1020, very frequent)
- PSEN2: Early-onset autosomal dominant Alzheimer disease (ORPHA:1020, very frequent)
- PTDSS1: Lenz-Majewski hyperostotic dwarfism (OMIM:151050, 2/3)
- PTPMT1: neurodevelopmental disorder with ataxia and brain abnormalities (OMIM:621199, 1/5)
- PUS3: Severe growth deficiency-strabismus-extensive dermal melanocytosis-intellectual disability syndrome (ORPHA:488627, frequent)
- PYCR2: leukodystrophy, hypomyelinating, 10 (OMIM:616420)
- RAB18: Warburg micro syndrome 3 (OMIM:614222); Micro syndrome (ORPHA:2510, frequent)
- RAB3A (RAB3A, member RAS oncogene family): Spinocerebellar ataxia 52 (OMIM:621535, 3/3)
- RAB3GAP1 (RAB3 GTPase activating protein catalytic subunit 1): Cataract-intellectual disability-hypogonadism syndrome (ORPHA:1387, occasional); Micro syndrome (ORPHA:2510, frequent)
- RAB3GAP2: Cataract-intellectual disability-hypogonadism syndrome (ORPHA:1387, occasional); Autosomal recessive spastic paraplegia type 69 (ORPHA:401830, frequent); Micro syndrome (ORPHA:2510, frequent)
- RAD21: Cornelia de Lange syndrome (ORPHA:199, occasional)
- RARS2: pontocerebellar hypoplasia type 6 (OMIM:611523, 1/3)
- RERE: 1p36 deletion syndrome (ORPHA:1606, very frequent)
- RFC2: Williams syndrome (ORPHA:904, occasional)
- RFT1: RFT1-CDG (ORPHA:244310, occasional)
- RHOBTB2: developmental and epileptic encephalopathy, 64 (OMIM:618004, 1/10)
- RMND1: combined oxidative phosphorylation defect type 11 (OMIM:614922)
- RNASEH1: progressive external ophthalmoplegia with mitochondrial DNA deletions, autosomal recessive 2 (OMIM:616479, 1/4)
- RNF113A: Trichothiodystrophy (ORPHA:33364, occasional)
- RNF125: Tenorio syndrome (OMIM:616260, 2/4)
- RNU12: Congenital cerebellar ataxia due to RNU12 mutation (ORPHA:512260)
- RPS6KA3: Coffin-Lowry syndrome (ORPHA:192, occasional)
- RTEL1: Hoyeraal-Hreidarsson syndrome (ORPHA:3322, frequent)
- SCO2: cardioencephalomyopathy, fatal infantile, due to cytochrome c oxidase deficiency 1 (OMIM:604377, 1/1)
- SEL1L: neurodevelopmental disorder with hypotonia, poor growth, dysmorphic facies, and agammaglobulinemia (OMIM:621068, 1/4)
- SERAC1: MEGDEL syndrome (ORPHA:352328, occasional)
- SETBP1: Schinzel-Giedion syndrome (ORPHA:798, occasional)
- SHQ1: neurodevelopmental disorder with dystonia and seizures (OMIM:619922, 1/1)
- SIX3: schizencephaly (OMIM:269160)
- SKI: 1p36 deletion syndrome (ORPHA:1606, very frequent)
- SLC25A15: Hyperornithinemia-hyperammonemia-homocitrullinuria syndrome (ORPHA:415, frequent); ornithine translocase deficiency (OMIM:238970)
- SLC25A46: Pontocerebellar hypoplasia type 1 (ORPHA:2254, occasional)
- SLC35C1: leukocyte adhesion deficiency type II (OMIM:266265)
- SLC39A4: Acrodermatitis enteropathica (ORPHA:37, very frequent)
- SLC39A8: SLC39A8-CDG (ORPHA:468699, frequent)
- SLC9A6: Christianson syndrome (ORPHA:85278, frequent)
- SMC1A: Cornelia de Lange syndrome (ORPHA:199, occasional)
- SMC3: Cornelia de Lange syndrome (ORPHA:199, occasional)
- SNCA: Hereditary late-onset Parkinson disease (ORPHA:411602, occasional)
- SNRPN: Prader-Willi syndrome due to translocation (ORPHA:177907, occasional)
- SNX14 (sorting nexin 14): autosomal recessive spinocerebellar ataxia 20 (OMIM:616354)
- SORL1: Early-onset autosomal dominant Alzheimer disease (ORPHA:1020, very frequent)
- SPEN: 1p36 deletion syndrome (ORPHA:1606, very frequent)
- SPG11: Autosomal recessive spastic paraplegia type 11 (ORPHA:2822, frequent); hereditary spastic paraplegia 11 (OMIM:604360, 3/16)
- SPG7: Spastic paraplegia type 7 (ORPHA:99013, occasional); hereditary spastic paraplegia 7 (OMIM:607259)
- SPOUT1: neurodevelopmental disorder with poor growth, seizures, and brain abnormalities (OMIM:621154, 1/1)
- SPTAN1: developmental and epileptic encephalopathy, 5 (OMIM:613477, 2/3)
- SQSTM1: frontotemporal dementia and/or amyotrophic lateral sclerosis 3 (OMIM:616437)
- STX1A (syntaxin 1A): Williams syndrome (ORPHA:904, occasional)
- SYNJ1: early-onset Parkinson disease 20 (OMIM:615530, 2/2)
- TARS1: Trichothiodystrophy (ORPHA:33364, occasional)
- TBC1D20: Warburg micro syndrome 4 (OMIM:615663, 4/7); Micro syndrome (ORPHA:2510, frequent)
- TBCD (tubulin folding cofactor D): Early-onset progressive diffuse brain atrophy-microcephaly-muscle weakness-optic atrophy syndrome (ORPHA:496641, very frequent)
- TBK1: frontotemporal dementia and/or amyotrophic lateral sclerosis 4 (OMIM:616439)
- TBL2 (transducin beta like 2): Williams syndrome (ORPHA:904, occasional)
- TCTN3: Orofaciodigital syndrome type 4 (ORPHA:2753, frequent)
- TERC: Hoyeraal-Hreidarsson syndrome (ORPHA:3322, frequent)
- TERT: Hoyeraal-Hreidarsson syndrome (ORPHA:3322, frequent)
- TINF2: Hoyeraal-Hreidarsson syndrome (ORPHA:3322, frequent)
- TMCO1: Cerebrofaciothoracic dysplasia (ORPHA:1394, frequent)
- TMEM270: Williams syndrome (ORPHA:904, occasional)
- TMEM63B: developmental and epileptic encephalopathy 118 (OMIM:621250, 1/1)
- TMEM70: TMEM70-related mitochondrial encephalo-cardio-myopathy (ORPHA:1194, frequent)
- TOMM40: Early-onset autosomal dominant Alzheimer disease (ORPHA:1020, very frequent)
- TRAK1: developmental and epileptic encephalopathy, 68 (OMIM:618201)
- TRAPPC12: Early-onset progressive encephalopathy-hearing loss-pons hypoplasia-brain atrophy syndrome (ORPHA:500144, frequent); early-onset progressive encephalopathy-hearing loss-pons hypoplasia-brain atrophy syndrome (OMIM:617669, 3/3)
- TRAPPC6B (trafficking protein particle complex subunit 6B): neurodevelopmental disorder with microcephaly, epilepsy, and brain atrophy (OMIM:617862, 4/4)
- TRAPPC9: Intellectual disability-obesity-brain malformations-facial dysmorphism syndrome (ORPHA:352530, very frequent)
- TREM2: polycystic lipomembranous osteodysplasia with sclerosing leukoencephalopathy 2 (OMIM:618193, 6/6); Early-onset autosomal dominant Alzheimer disease (ORPHA:1020, very frequent); Nasu-Hakola disease (ORPHA:2770, very frequent)
- TRIM8: focal segmental glomerulosclerosis and neurodevelopmental syndrome (OMIM:619428, 1/5)
- TRRAP: developmental delay with or without dysmorphic facies and autism (OMIM:618454, 2/24)
- TSEN15: pontocerebellar hypoplasia, type 2F (OMIM:617026, 1/2)
- TSEN54: pontocerebellar hypoplasia type 2A (OMIM:277470, occasional)
- TTC19 (tetratricopeptide repeat domain 19): mitochondrial complex III deficiency nuclear type 2 (OMIM:615157, 1/4)
- TUBGCP4: Autosomal recessive chorioretinopathy-microcephaly syndrome (ORPHA:2518, frequent)
- TUBGCP6: Autosomal recessive chorioretinopathy-microcephaly syndrome (ORPHA:2518, frequent)
- TWNK: mitochondrial DNA depletion syndrome 7 (hepatocerebral type) (OMIM:271245)
- TYROBP: Nasu-Hakola disease (ORPHA:2770, very frequent)
- UBE3A: Angelman syndrome (OMIM:105830)
- UBE4B: 1p36 deletion syndrome (ORPHA:1606, very frequent)
- UBTF: childhood-onset motor and cognitive regression syndrome with extrapyramidal movement disorder (OMIM:617672)
- UGP2: developmental and epileptic encephalopathy, 83 (OMIM:618744, 9/13)
- VARS1: neurodevelopmental disorder with microcephaly, seizures, and cortical atrophy (OMIM:617802, 3/3)
- VPS13A: Choreoacanthocytosis (ORPHA:2388, occasional)
- VPS13C: autosomal recessive early-onset Parkinson disease 23 (OMIM:616840, 1/3)
- VPS35: Hereditary late-onset Parkinson disease (ORPHA:411602, occasional)
- VPS37D (VPS37D subunit of ESCRT-I): Williams syndrome (ORPHA:904, occasional)
- VRK1 (VRK serine/threonine kinase 1): Pontocerebellar hypoplasia type 1 (ORPHA:2254, occasional); pontocerebellar hypoplasia type 1A (OMIM:607596, 1/2)
- WFS1: Wolfram syndrome (ORPHA:3463, occasional)
- XPA: Xeroderma pigmentosum (ORPHA:910, occasional)
- XPC: Xeroderma pigmentosum (ORPHA:910, occasional)
- YWHAE: Miller-Dieker syndrome (ORPHA:531, very frequent)
- ZNHIT3 (zinc finger HIT-type containing 3): PEHO syndrome (ORPHA:2836, very frequent)
- ZSWIM6: neurodevelopmental disorder with movement abnormalities, abnormal gait, and autistic features (OMIM:617865, 1/7)

Genes in whose patients this phenotype was looked for and not seen (2):
- CPLX1 (complexin 1): developmental and epileptic encephalopathy, 63 (OMIM:617976, 0/3)
- ITPR1 (inositol 1,4,5-trisphosphate receptor type 1): spinocerebellar ataxia type 29 (OMIM:117360, 0/2)

Further genes annotated to more specific terms (30):
ADARB1, AHDC1, BICRA, COG1, CPA6, CYB5A, CYB5R3, DOCK7, GRIA3, GRM7, HIVEP2, KDM5A, MAGEL2, MAPT, MDGA2, MEF2C, NDN, NEK1, OCA2, OPHN1, PDE6D, RNU4-2, RNU4ATAC, SACS, SCYL2,
SLITRK2, STUB1, TMEM106B, TMEM147, VCP
